Compound: Molephantin
Species: Homo sapiens
Database: DSigDB
Evidence: PubChem bioassay activity

Targets (19):
- ABHD5 (abhydrolase domain containing 5, lysophosphatidic acid acyltransferase)
- ATM (ATM serine/threonine kinase): Potency 39.8107 uM
- CFTR (CF transmembrane conductance regulator)
- DRD3 (dopamine receptor D3)
- EPAS1 (endothelial PAS domain protein 1)
- HIF1A (hypoxia inducible factor 1 subunit alpha)
- HNF4A (hepatocyte nuclear factor 4 alpha)
- MDM2 (MDM2 proto-oncogene)
- MDM4 (MDM4 regulator of p53)
- MITF (melanocyte inducing transcription factor)
- NOD1 (nucleotide binding oligomerization domain containing 1)
- NOD2 (nucleotide binding oligomerization domain containing 2)
- PLIN5 (perilipin 5)
- POLH (DNA polymerase eta): Potency 19.9526 uM; Potency 75.6863 uM
- POLI (DNA polymerase iota): Potency 35.4813 uM
- RGS4 (regulator of G protein signaling 4)
- SMAD3 (SMAD family member 3): Potency 3.5481 uM
- TDP1 (tyrosyl-DNA phosphodiesterase 1): Potency 0.5805 uM; Potency 1.1582 uM
- TNF (tumor necrosis factor)
